Znf488 (zinc finger protein 488)
Mus musculus, TFLink, small-scale evidence

Targets (1):
- Olig1 (oligodendrocyte transcription factor 1): inferred by curator [TRRUST]; PMID 29087512, 22355521
